Organism: Gallus gallus
Source: Gene Ontology annotations
Aspect: cellular component
Evidence codes: IEA electronic annotation

Genes annotated directly (2):
- CEBPA (CCAAT/enhancer binding protein alpha): part of, IEA
- CEBPB (CCAAT/enhancer binding protein beta): part of, IEA

GO term: C/EBP complex
A dimeric, sequence specific DNA-binding transcription factor complex regulating the expression of genes involved in immune and inflammatory responses. Exists at least as alpha and beta homodimeric forms. Binds to regulatory regions of several acute-phase and cytokines genes and probably plays a role in the regulation of acute-phase reaction, inflammation and hemopoiesis. The consensus recognition site is 5'-T[TG]NNGNAA[TG]-3'. Transcription factor activity is inhibited by binding of CHOP forming heterodimers with alternative transcription factor activities.
Identifier: GO:1990647
Synonyms: C/EBP homodimer complex; C/EBP transcription factor complex
Parent terms: is a RNA polymerase II transcription regulator complex
